Set: T Follicular Regulatory Cell (id:588)
Species: Homo sapiens
Database: Enrichr library HuBMAP ASCT plus B augmented w RNAseq Coexpression
Set type: marker genes of a cell type
Resource: https://hubmapconsortium.github.io/ccf-asct-reporter/

Genes (104):
- TRBV6-1 (T cell receptor beta variable 6-1)
- PRF1 (perforin 1)
- ARHGAP30 (Rho GTPase activating protein 30)
- SLAMF6 (SLAM family member 6)
- SH2D1A (SH2 domain containing 1A)
- GZMA (granzyme A)
- PSTPIP1 (proline-serine-threonine phosphatase interacting protein 1)
- GIMAP7 (GTPase, IMAP family member 7)
- IKZF1 (IKAROS family zinc finger 1)
- CD4 (CD4 molecule)
- SELL (selectin L)
- JAML (junction adhesion molecule like)
- TRBC1 (T cell receptor beta constant 1)
- SNX20 (sorting nexin 20)
- TRAV4 (T cell receptor alpha variable 4)
- TRBV7-9 (T cell receptor beta variable 7-9)
- WAS (WASP actin nucleation promoting factor)
- MYO1G (myosin IG)
- PIK3R5 (phosphoinositide-3-kinase regulatory subunit 5)
- TRBV5-1 (T cell receptor beta variable 5-1)
- CD40LG (CD40 ligand)
- TRAV26-1 (T cell receptor alpha variable 26-1)
- DOK2 (docking protein 2)
- GZMH (granzyme H)
- NKG7 (natural killer cell granule protein 7)
- IL10RA (interleukin 10 receptor subunit alpha)
- HCST (hematopoietic cell signal transducer)
- CD52 (CD52 molecule)
- TRAV8-2 (T cell receptor alpha variable 8-2)
- CYTH4 (cytohesin 4)
- NCR3 (natural cytotoxicity triggering receptor 3)
- CYTIP (cytohesin 1 interacting protein)
- SLA (Src like adaptor)
- KLRB1 (killer cell lectin like receptor B1)
- TRAV12-3 (T cell receptor alpha variable 12-3)
- GPR65 (G protein-coupled receptor 65)
- IL2RB (interleukin 2 receptor subunit beta)
- CD6 (CD6 molecule)
- CD7 (CD7 molecule)
- P2RY10 (P2Y receptor family member 10)
- SASH3 (SAM and SH3 domain containing 3)
- TRBV9 (T cell receptor beta variable 9)
- TRBV18 (T cell receptor beta variable 18)
- GMFG (glia maturation factor gamma)
- CTLA4 (cytotoxic T-lymphocyte associated protein 4)
- PARVG (parvin gamma)
- TNFSF8 (TNF superfamily member 8)
- TRAT1 (T cell receptor associated transmembrane adaptor 1)
- TRAV21 (T cell receptor alpha variable 21)
- FOXP3 (forkhead box P3)
- TRBV6-5 (T cell receptor beta variable 6-5)
- ZAP70 (zeta chain of T cell receptor associated protein kinase 70)
- TRAV12-2 (T cell receptor alpha variable 12-2)
- GZMB (granzyme B)
- ICOS (inducible T cell costimulator)
- TBX21 (T-box transcription factor 21)
- CD37 (CD37 molecule)
- SLAMF1 (signaling lymphocytic activation molecule family member 1)
- TRAC (T cell receptor alpha constant)
- GNLY (granulysin)
- TBC1D10C (TBC1 domain family member 10C)
- ARHGAP9 (Rho GTPase activating protein 9)
- TAGAP (T cell activation RhoGTPase activating protein)
- TRBV2 (T cell receptor beta variable 2)
- TRAV17 (T cell receptor alpha variable 17)
- CD28 (CD28 molecule)
- CD2 (CD2 molecule)
- UBASH3A (ubiquitin associated and SH3 domain containing A)
- CD53 (CD53 molecule)
- CCR7 (C-C motif chemokine receptor 7)
- CXCR3 (C-X-C motif chemokine receptor 3)
- IL2RG (interleukin 2 receptor subunit gamma)
- CCR5 (C-C motif chemokine receptor 5)
- ITGAL (integrin subunit alpha L)
- CD5 (CD5 molecule)
- GIMAP5 (GTPase, IMAP family member 5)
- TIGIT (T cell immunoreceptor with Ig and ITIM domains)
- PTPRCAP (protein tyrosine phosphatase receptor type C associated protein)
- CD3E (CD3 epsilon subunit of T-cell receptor complex)
- LCP2 (lymphocyte cytosolic protein 2)
- SIT1 (signaling threshold regulating transmembrane adaptor 1)
- PYHIN1 (pyrin and HIN domain family member 1)
- BIN2 (bridging integrator 2)
- TRAV13-1 (T cell receptor alpha variable 13-1)
- TRBV7-2 (T cell receptor beta variable 7-2)
- IL2RA (interleukin 2 receptor subunit alpha)
- S1PR4 (sphingosine-1-phosphate receptor 4)
- LTB (lymphotoxin beta)
- GZMK (granzyme K)
- SIRPG (signal regulatory protein gamma)
- TRBV19 (T cell receptor beta variable 19)
- TRAF3IP3 (TRAF3 interacting protein 3)
- PTPRC (protein tyrosine phosphatase receptor type C)
- CST7 (cystatin F)
- RASAL3 (RAS protein activator like 3)
- CD48 (CD48 molecule)
- CXCR5 (C-X-C motif chemokine receptor 5)
- TRAV8-6 (T cell receptor alpha variable 8-6)
- TRBV29-1 (T cell receptor beta variable 29-1)
- TRAV9-2 (T cell receptor alpha variable 9-2)
- TRBV20-1 (T cell receptor beta variable 20-1)
- CD247 (CD247 molecule)
- GPR171 (G protein-coupled receptor 171)
- CD3D (CD3 delta subunit of T-cell receptor complex)
